GO term: alanine racemase activity
Species: Pseudomonas aeruginosa PAO1
Database: Gene Ontology annotations
Description: Catalysis of the reaction: L-alanine = D-alanine.
Identifier: GO:0008784
Parent terms: is a amino-acid racemase activity
Aspect: molecular function
Evidence codes: IBA biological aspect of ancestor; IDA direct assay; IEA electronic annotation

Genes annotated directly (2):
- dadX (alanine racemase): enables, IDA PMID:10977898; IEA; IBA
- alr (biosynthetic alanine racemase): enables, IDA PMID:20971724; IEA; IBA
